GO0032819 positive regulation of natural killer cell proliferation
Homo sapiens, miEAA, miRWalk GO mature

microRNAs (7):
- hsa-miR-1229-3p
- hsa-miR-192-5p
- hsa-miR-215-5p
- hsa-miR-23b-3p
- hsa-miR-324-3p
- hsa-miR-346
- hsa-miR-93-3p
